Organism: Homo sapiens
Source: Enrichr library DisGeNET
Set type: genes associated with a disease
Resource: https://www.disgenet.org

Genes (10):
CD164, CEACAM16, COL11A2, DIAPH1, MCM2, MYO1C, MYO6, P2RX2, TBC1D24, TNC

Gene list: DEAFNESS, AUTOSOMAL DOMINANT 1 (disorder)
